chemokine receptor binding (GO:0042379)
Homo sapiens, miEAA, GO Annotations indirect mature

microRNAs (87):
- hsa-let-7g-3p
- hsa-miR-1-3p
- hsa-miR-1-5p
- hsa-miR-106a-5p
- hsa-miR-106b-5p
- hsa-miR-1228-3p
- hsa-miR-125a-5p
- hsa-miR-126-3p
- hsa-miR-126-5p
- hsa-miR-1306-5p
- hsa-miR-137-3p
- hsa-miR-146a-5p
- hsa-miR-148b-3p
- hsa-miR-16-5p
- hsa-miR-17-5p
- hsa-miR-186-3p
- hsa-miR-193b-3p
- hsa-miR-204-5p
- hsa-miR-20a-5p
- hsa-miR-20b-5p
- hsa-miR-211-5p
- hsa-miR-214-3p
- hsa-miR-221-3p
- hsa-miR-23a-3p
- hsa-miR-302a-3p
- hsa-miR-302b-3p
- hsa-miR-302c-3p
- hsa-miR-302d-3p
- hsa-miR-302e
- hsa-miR-31-5p
- hsa-miR-329-3p
- hsa-miR-335-5p
- hsa-miR-362-3p
- hsa-miR-372-3p
- hsa-miR-373-3p
- hsa-miR-4287
- hsa-miR-4438
- hsa-miR-4469
- hsa-miR-448
- hsa-miR-454-3p
- hsa-miR-4640-5p
- hsa-miR-4659a-3p
- hsa-miR-4659b-3p
- hsa-miR-4685-3p
- hsa-miR-4726-5p
- hsa-miR-4731-5p
- hsa-miR-4735-5p
- hsa-miR-4775
- hsa-miR-5089-5p
- hsa-miR-512-3p
- hsa-miR-519d-3p
- hsa-miR-520a-3p
- hsa-miR-520b-3p
- hsa-miR-520c-3p
- hsa-miR-520d-3p
- hsa-miR-520e-3p
- hsa-miR-520g-3p
- hsa-miR-520h
- hsa-miR-526b-3p
- hsa-miR-5589-5p
- hsa-miR-590-3p
- hsa-miR-6072
- hsa-miR-619-5p
- hsa-miR-627-3p
- hsa-miR-6504-3p
- hsa-miR-6506-5p
- hsa-miR-6508-3p
- hsa-miR-6512-3p
- hsa-miR-6720-5p
- hsa-miR-6765-3p
- hsa-miR-6800-3p
- hsa-miR-6807-5p
- hsa-miR-6832-3p
- hsa-miR-6849-3p
- hsa-miR-6853-5p
- hsa-miR-6854-5p
- hsa-miR-6867-3p
- hsa-miR-6875-3p
- hsa-miR-6891-3p
- hsa-miR-7113-3p
- hsa-miR-7151-3p
- hsa-miR-7152-3p
- hsa-miR-7152-5p
- hsa-miR-8485
- hsa-miR-9-5p
- hsa-miR-93-5p
- hsa-miR-98-5p
